Organism: Dictyostelium discoideum
Source: Gene Ontology annotations
Aspect: cellular component
Evidence codes: IBA biological aspect of ancestor; IDA direct assay; IEA electronic annotation; ISS sequence or structural similarity

Genes annotated directly (10):
- apm2 (clathrin-adaptor medium chain AP-2): part of, IDA PMID:18634783; IEA
- apm4 (clathrin-adaptor medium chain AP-4): part of, IEA
- vti1A (v-SNARE family protein): part of, IDA PMID:18634783; IBA
- vps45 (Sec1-like family protein): part of, IEA
- syn8A (syntaxin 8): part of, IDA PMID:18634783
- DDB_G0285365 (hypothetical protein): part of, IEA; IBA
- apm3 (clathrin-adaptor medium chain AP-3): part of, IDA PMID:18634783; IEA
- DDB_G0267590 (GRAM domain-containing protein): part of, IEA
- vamp7A (longin domain-containing protein): part of, IDA PMID:12175335; IDA PMID:18634783; IBA
- vamp7B (longin domain-containing protein): part of, IBA; ISS PMID:12175335

Genes annotated directly: part of, IBA (23):
ykt6, DDB_G0283011, vti1B, DDB_G0281429, syn5, sybB, sybA, syn16A, syn1A, DDB_G0275765, syn1B, DDB_G0293712, syn8B, sec20, syn16B, DDB_G0283831, DDB_G0269942, DDB_G0286811, DDB_G0279731, syn7B, syn7A, DDB_G0268452, syn10

GO term: SNARE complex
A protein complex involved in membrane fusion; a stable ternary complex consisting of a four-helix bundle, usually formed from one R-SNARE and three Q-SNAREs with an ionic layer sandwiched between hydrophobic layers. One well-characterized example is the neuronal SNARE complex formed of synaptobrevin 2, syntaxin 1a, and SNAP-25.
Identifier: GO:0031201
Parent terms: is a membrane protein complex; part of cytoplasm
